Gene set: sars cov 1
Species: Homo sapiens
Database: Enrichr library Enrichr Users Contributed Lists 2020
Set type: gene lists contributed by users
Resource: https://maayanlab.cloud/Enrichr

Genes (493):
ACP1, UBE2K, BTN2A1, KIR2DL2, SYPL1, COPA, OXA1L, ADH5, RTCA, TRIM13, HIVEP1, INPP4A, LEF1, BCKDK, MS4A1, TRRAP, GP1BA, PLCG1, ZBTB14, TSPYL2, NUDT21, PPID, HPS5, HPR, CD248,
ZBTB11, SS18, APBA2, PEX2, CSNK2A3, ARHGAP5, NUP153, RAD21, KLRC1, PEA15, UBE2NL, MED17, DMXL1, KLRD1, CCT6A, TTN, MCCC2, KIR3DP1, RASA3, PTTG3P, HLA-DOB, SSB, KIR2DS1, RNF6, NIF3L1,
AKTIP, ZNF277, PPP2R5E, GTF3C3, KLHL20, DCTN4, USP16, STAT2, HBS1L, SLC30A9, TXK, EXOSC5, KIR2DL3, POLE3, TAF11, GMCL2, HSF2, SLC20A1, CNOT8, REV3L, MED16, USPL1, ARFGEF2, NUP62, KLRB1,
METTL3, PRPF4, SRSF5, CALCOCO2, OXCT1, UTP6, ATP2A2, TSPAN31, GLUD1, GSK3B, KLRC4, CACNA2D3, SPOP, EP300, ZMAT3, TRIM38, CD4, PPP1R2, DYRK2, SRSF3, APOL2, HDAC2, KIR2DL5B, APOL1, ZNF90,
VEZF1, SSR3, PRPF3, ZRSR2, RBM26, CRBN, MAP3K4, SLAMF1, IMPA1, ZNF490, PPIF, SMC1A, CDC14A, PUM2, ALDH5A1, RAB32, RAPGEF6, GOLGA5, FCRL2, HIPK3, DHX15, SLC7A6, DNAJA3, UBE4A, HSP90AB3P,
TALDO1, SDHD, TMPO, NAP1L1, PIAS1, PTCH1, SSBP1, KLRG1, FKBP5, UBE2E1, FASLG, SMAD4, SPAG8, SGPP1, CEACAM21, ST13, NNT, PPP1R2P1, AP3B1, TRIM32, CETN3, KIR2DL5A, BCL11B, VPS41, TFCP2,
XIST, RAB14, SRSF1, KAT7, KRIT1, DRG2, OGT, NMD3, HERC1, ZNF595, BTN2A3P, TMX1, ARL1, PTPN6, DIDO1, ATF2, NLE1, BUB3, TNKS, C1D, ECI2, MAFG, CUL5, CRY1, DGKA,
KIR3DS1, EIF2S3B, CPOX, COIL, SRSF7, ZNF718, PKN2, KCNA3, DDX1, NUP88, KIR2DS2, PCF11, STAM2, MED6, CDC40, ZNF217, CD3E, PLEKHA1, NFYB, GOLGA4, IRF8, DHRS3, DIABLO, ST13P4, AKR1C1,
CDC16, B3GNT2, UTP20, GPR183, MSH2, PRPF18, PRKRA, CCT2, PAFAH2, CMAHP, PDLIM5, DLD, ITGA6, RCN2, HP, ALDH3A2, FUBP1, TMED2, FMR1, EIF2S3, CLK2, RSRC2, APOL6, CAPRIN1, CCR7,
UTRN, PIK3R5, GPA33, SEC23IP, ETFB, FBXO3, SEC24B, LIPT1, TRMT11, EIF2AK3, CRYZ, ZNF600, ZNF728, KLHDC2, SLC25A40, MLH1, YTHDF2, USP11, ZNF493, NAP1L2, APOL4, PPP1R2B, MAN1C1, KIF5C, TGDS,
RNGTT, GSTO1, TST, PIGP, PSMD10, FOXO1, IL21R, IKZF1, UBE2G2, CTSO, KIR3DL1, GLE1, MRPS35, KAT6B, PDIA3, GNS, PSMD5, EXOC5, ZNF212, ATM, BAG3, SLAMF7, S1PR1, TAF4, CD27,
LRPAP1, AASDHPPT, HNRNPF, ZNF117, NPAT, PEX1, KIFAP3, ANAPC5, ANXA7, AKR1C3, HLTF, CFAP20, LCN2, KIR2DL1, MED23, TRAPPC2, GTF2E1, ST3GAL5, PRPS1, SMAD7, MAPRE2, IPO7, BRD7, ZRSR2P1, PCNP,
PPP1R8, ZW10, MUTYH, SESN1, CASP8AP2, ATP2B1, TRAPPC3, ARL2BP, TRAF5, ARID4B, ARID4A, DYNLT3, PRKX, AKR1C4, RFX5, GRSF1, TBCE, BACH2, UTP3, HSP90AB1, GNB1, RBM3, EIF1AY, COPS5, ZNF726,
ZNF708, UGDH, PSIP1, SIRT1, CR2, OSGEPL1, NDFIP1, PURA, ENOPH1, UBE2D2, MAL, TP53, F2R, CDK10, CD28, RASA1, TARBP1, PRKACB, BIRC3, PYROXD1, KIR2DL4, NR3C2, CD7, CNIH1, B3GALT4,
G3BP2, POLR2B, BLMH, FOXO3, CANX, HUWE1, ADAM28, CEBPE, ILF3, TARDBP, PTTG2, RHOH, PNO1, TIA1, NOAZFP, SNX5, FLI1, ADARB1, SH3BP2, RIPK1, PNN, PTTG1, SMARCC1, ARHGEF2, GRK6,
CREBZF, EIF3M, STAT4, ATG12, PEX11B, KIR2DP1, EIF1AX, UPF3B, AKR1C2, CSTF3, CUL4B, UBE2N, ITK, FOXK2, CLK1, THAP12, SACS, SUCLA2, RBM5, USP9X, PRKD3, NAE1, NFX1, LRCH4, EZH1,
U2AF2, LTBP3, RPA1, GNA13, SLC23A2, ALKBH1, MAT2A, CD5, PSMA3, TOMM20, AIMP1, KIR3DL2, NUP54, KAT2A, SMARCA2, RECK, UBE3A, NELL2, GLUD2, IL7R, BTN2A2, CTDNEP1, CROT, MLLT10, KIR3DL3,
ITGA4, ADAT1, LIN7C, ST13P5, PRKCH, ALDH18A1, NMT2, ETS1, OSBP, FARS2, USO1, CLDND1, RFC1, SLC4A7, KIR2DS4, EML4, ZMYND11, USP8, PLXDC1, OPTN, POLB, RSL24D1, CREBL2, API5, CAPN7,
AKAP11, GMCL1, KPNB1, NCK1, TMEM50B, KIR2DS5, KIR2DS3, TCL1A, CUL4A, TNFAIP8, PTBP3, MRPS31, ZNF716, PRSS23, COG2, YME1L1, GCLC, FANCF, CSNK2A1, TBCC, EID1, SPIB, CLEC2D, ORC4, FXR1,
UCHL5, LTF, RYK, CHD1, DMTF1, PRKY, MSH6, IL16, LPAR6, SYNCRIP, ADPRM, CD2AP, ANKH, RASGRP1, APOL3, ZNF732, HIVEP2, PHC1
